Organism: Homo sapiens
Source: Harmonizome dataset CORUM Protein Complexes
Set type: protein complex
Association: protein-protein complex associations from curated complexes
Measurement: association by literature curation

Genes (8):
SNRPF SNRPD2 SNRPD1 SNRPD3 CLNS1A SNRPB SNRPG SNRPE

Gene list: 6S methyltransferase and RG-containing Sm proteins complex
Link: http://mips.helmholtz-muenchen.de/genre/proj/corum/complexdetails.html?id=835
